Gene list: cytoplasmic vesicle (GO:0031410)
Species: Caenorhabditis elegans
Database: WormEnrichr library GO Cellular Component 2018
Set type: genes annotated to a Gene Ontology cellular component

Genes (55):
itsn-1, rab-3, C50F2.7, apa-2, epn-1, dab-1, lrp-2, spe-41, apl-1, sel-1, rab-5, daf-2, dyn-1, cdc-42, rfip-1, C52B11.5, rho-1, chup-1, cup-4, sca-1, soap-1, ced-10, mgrn-1, vit-2, sta-2,
crp-1, trak-1, trpp-8, tat-5, snf-12, lec-8, ins-1, ptc-3, glo-1, chw-1, chc-1, cup-5, eea-1, lys-1, unc-46, mrp-4, egl-21, scm-1, alx-1, ptp-2, mig-14, fcho-1, lrp-1, vha-5, bec-1,
sph-1, rme-2, catp-6, daf-6, sng-1
